Transcription factor: ZNF263 (zinc finger protein 263)
Species: Homo sapiens
Database: ChEA3, GTEx co-expression library
Content: the 300 genes whose expression follows the factor's most closely across GTEx samples

Co-expressed genes (300):
ZNF783, MAML1, MED17, ZNF317, CCDC174, ZNF140, DDX27, ZNF335, PIGG, INTS15, ZNF14, DDX39B, NDST2, PRR14, PRPF3, ASB16-AS1, PHF12, ZNF830, PCBP1-AS1, AP5Z1, KHNYN, LEMD2, ZNF384, POLDIP3, CNOT3,
ZNF500, TEPSIN, CPNE1, XAB2, RBM23, MTX2, YJU2B, FCHSD1, TOP3B, GHITM, ATPAF1, PARP16, CTC1, TRIM4, MSL2, TYK2, CRTC2, RBM5, TRIM27, SPRYD7, NDUFA5, UNK, TPRA1, DDX55, SF1,
SCRN3, LYRM7, RPL32P3, FBXL17, NDUFB5, NXF1, WDR33, HIGD1A, ZSCAN25, TMEM216, CLASRP, ACBD5, STAU2, PTGR2, ZNF333, FAM193B, ZBTB49, RPS11, DDX23, XPC, LTO1, NCOA5, BTN2A1, DIDO1, CLK2,
STAT6, ETFRF1, ZNF282, RGL2, PCIF1, ANKRD49, MDM4, ACBD6, PRR3, USP36, PBX2, SLIRP, ACIN1, E4F1, ANKZF1, ACYP2, CPSF7, ZNF202, ATP13A1, ZNF417, SAP30BP, AKAP17A, CSNK1D, STX5, XRCC3,
MSL1, COX6C, NTPCR, PAN3, PMS2P3, ZNF7, ZNF274, GCSH, NOP53, COXFA4, ZNF230, MOCS2, ZNF350, DVL2, IRF3, ZNF284, MTCH2, IST1, PINK1, RAVER1, ZNF559, NDUFB9, ZNF182, HDDC2, ADAR,
TRMT10B, RPL13, ZNF446, ZNF266, AKTIP, ACO2, TEX2, ATP5MK, RBM39, MRPS28, ZNF276, OPA1, AXIN1, UHRF2, STAT5B, USP3, LDB1, MGST3, CISD1, GTF3C6, INTS4, CACTIN, SUCLA2, RESF1, SNTA1,
UPF1, NDOR1, PRKD2, RBM22, RAD51-AS1, TMEM260, RPS27, EMC2, RMDN1, SMIM30, SART1, NDUFS3, ZNF316, WRAP73, OGFR, MRPL19, LINC00954, SETDB1, RAB35, ZCCHC8, MRPL35, BLOC1S3, RACK1, ADPGK, ZNF701,
RBCK1, ZNF841, ZNF136, NDUFS1, DNAJC15, NDUFA8, ABT1, PPP1R18, RPS3, ZSCAN22, MIR4453HG, ALPK1, DLAT, NPFF, CREBBP, MED12, FH, RAB2A, WBP1, CYCS, ZNF767P, CMAS, CDC42SE1, RPL10, CYBC1,
SF3A2, GIGYF1, VDAC3, BOLA3, BANP, RELA, STX16, RCE1, CDK3, BRPF1, MAP3K3, AGPAT3, RASA2, PPP4R3A, ATP5MF, KIN, TMUB2, ZNF581, RNF4, GPATCH1, ZBTB48, BET1L, RPL18, POLM, ATP6V1D,
PALS1, GGA3, DOK5, MAX, LYRM2, TOP3A, CDAN1, C14orf93, RBM4, FKBP3, VDAC1, NIPBL, CCNL2, HINFP, MEF2B, CEBPD, LTAP1, CDK13, U2AF2, IKBKB, WSB2, GPN2, PFDN1, KIF1C, FAM13A-AS1,
EPC1, SHISA4, APOO, VBP1, PDHB, TTL, SAP25, COQ8B, TATDN2, RBM10, TAS2R5, YWHAE, NDUFB6, ATP5PD, NDUFB2, ZNF410, UQCR10, RPL3, LINC00173, NDUFB3, RPL13A, ATG16L2, ZNF506, UROS, ATF6B,
PI4KB, ZNF687, CMC2, PCGF3, PRKRIP1, SART3, AKAP6, STARD3, SRSF4, PSMB8-AS1, GRSF1, NLRC5, PPWD1, E2F4, ATP5PB, ZNF862, SRP9, ZNF740, TRIM21, NVL, RNASEL, XRCC1, SAFB, ZBTB34, CDK9
